Organism: Mus musculus
Source: miEAA, miRTarBase mature

microRNAs (1):
mmu-miR-1a-3p

microRNA set: Calm2
